GO term: K48-linked deubiquitinase activity
Species: Xenopus laevis
Database: Gene Ontology annotations
Description: Hydrolysis of a ubiquitin unit from a ubiquitinated protein linked via the Lys48 residue of ubiquitin.
Identifier: GO:1990380
Synonyms: K48-specific deubiquitinase activity; K48-specific deubiquitinating activity; Lys48-specific deubiquitinase activity
Parent terms: is a deubiquitinase activity
Aspect: molecular function
Evidence codes: IEA electronic annotation

Genes annotated directly: enables, IEA (5):
mindy1.L mindy2.L mindy2.S mindy3.S mindy4.L
